Organism: Sus scrofa
Source: Gene Ontology annotations
Aspect: molecular function
Evidence codes: IBA biological aspect of ancestor; IEA electronic annotation

Genes annotated directly (1):
- NT5C2 (5'-nucleotidase, cytosolic II): enables, IEA; IBA

GO term: nucleoside phosphotransferase activity
Catalysis of the reaction: a nucleotide + a 2'-deoxynucleoside = a nucleoside + a 2'-deoxynucleoside 5'-monophosphate.
Identifier: GO:0050146
Parent terms: is a phosphotransferase activity, alcohol group as acceptor; is a nucleobase-containing compound kinase activity
